# lateral rectus

Organism: Danio rerio
Source: ZFIN single-gene phenotypes, by affected structure or process
Aspect: zebrafish anatomy

Extraocular muscle that runs parallel to the long axis of the fish and inserts on the caudal side of the eye at the sclera-corneal .  The lateral rectus muscles originate substantially posterior to the other rectus muscles. The lateral rectus is innervated by the abducens nerve.  The unsegmented paraxial head mesoderm contributes to the lateral rectus.

Genes whose perturbation gives this phenotype (2):
- ctcf (CCCTC-binding factor (zinc finger protein)): (absent) WT + MO3-ctcf ZDB-PUB-110207-26
- thraa (thyroid hormone receptor alpha a): (morphology) WT + MO2-thraa ZDB-PUB-121205-29; (decreased amount) WT + MO2-thraa ZDB-PUB-121205-29

Identifier: ZFA:0000383
Synonyms: lateral recti; posterior rectus
Parent terms: is a muscle; part of extraocular musculature
